# SNARE binding

Organism: Caenorhabditis elegans
Source: Gene Ontology annotations
Aspect: molecular function
Evidence codes: IBA biological aspect of ancestor; NAS non-traceable author statement

Binding to a SNARE (soluble N-ethylmaleimide-sensitive factor attached protein receptor) protein.

Genes annotated directly: enables, IBA (31):
- cla-1 (Protein clarinet)
- cpx-1 (Putative complexin-1)
- DH11.5 (C2 domain-containing protein)
- memb-1 (Golgi SNAP receptor complex member 2 homolog memb-1)
- memb-2 (Golgi SNAP receptor complex member 2)
- sec-24.1 (Protein transport protein Sec24C)
- sec-24.2 (uncharacterized protein)
- sec-6 (Exocyst complex component 3)
- smgl-1 (Neuroblastoma-amplified sequence)
- snpn-1 (SNAPIN protein homolog)
- snt-1 (C2 domain-containing protein;Synaptotagmin-1)
- snt-2 (Synaptotagmin 2)
- snt-3 (C2 domain-containing protein)
- snt-4 (C2 domain-containing protein)
- snt-5 (C2 domain-containing protein)
- snt-6 (C2 domain-containing protein)
- snt-7 (C2 domain-containing protein)
- sue-1 (C2 domain-containing protein)
- syx-16 (t-SNARE coiled-coil homology domain-containing protein)
- syx-17 (t-SNARE coiled-coil homology domain-containing protein)
- syx-2 (Putative syntaxin-2)
- syx-3 (Putative syntaxin-3)
- syx-4 (Putative syntaxin-4)
- syx-5 (Putative syntaxin-5)
- syx-7 (t-SNARE coiled-coil homology domain-containing protein)
- T27E4.1 (C2 domain-containing protein)
- unc-11 (Phosphatidylinositol-binding clathrin assembly protein unc-11)
- unc-64 (Syntaxin-1A homolog)
- vamp-8 (V-SNARE coiled-coil homology domain-containing protein)
- vps-50 (Vps54_N domain-containing protein)
- vti-1 (t-SNARE coiled-coil homology domain-containing protein)

Complexes and other annotated entities (1):
- GARP tethering complex: enables, NAS PMID:21613545

Further genes annotated to more specific terms (19):
vps-54 snb-1 snb-2 aex-4 unc-18 vps-51 ric-4 snap-29 vps-52 lgl-1 sly-1 snb-6 tom-1 uncp-18 unc-76 snb-7 snb-5 unc-13 vamp-7

Identifier: GO:0000149
Synonyms: SNAP receptor binding
Parent terms: is a protein binding
Child terms with annotated genes: syntaxin binding (19)
